Cell type: Pan-endothelial cell, Heart
Species: Homo sapiens
Database: CellMarker 2.0
Cell Ontology: CL:0000115
Papers: Sox17 Controls Emergence and Remodeling of Nestin-Expressing Coronary Vessels. Circulation research 2020 (PMID 32921258)
Tissue: Heart
Condition: normal

Marker genes (2):
- EMCN (endomucin): experiment (PMID 32921258)
- PECAM1 (platelet and endothelial cell adhesion molecule 1): reported as CD31; experiment (PMID 32921258)
